# WP_TGF_1_SMAD2_3_SIGNALLING_IN_DECIDUAL_NK_CELLS_AT_THE_FETAL_MATERNAL_INTERFACE

Organism: Homo sapiens
Source: MSigDB 2026.2.Hs, WikiPathways

TGF 1 SMAD2 3 signalling in decidual NK cells at the fetal maternal interface

Members (27):
ANGPT1 ANGPT2 CD14 CD4 CD9 CXCL10 CXCL8 FCGR3A FOXP3 IFNG IL2RA ITGA1 ITGAE KIR2DL4 KLRC4-KLRK1 KLRK1 NCAM1 PGF SMAD2 SMAD3 SMAD4 SMAD7 SMURF2 TGFB1 TGFBR1
TGFBR2 VEGFC

Exact source: WP5637
